smooth muscle contractile fiber
Macaca mulatta, Gene Ontology annotations

The contractile fiber of smooth muscle cells.

Identifier: GO:0030485
Parent terms: is a contractile muscle fiber
Child terms with annotated genes: smooth muscle dense body (1)
Aspect: cellular component
Evidence codes: IEA electronic annotation

Genes annotated directly (2):
- ACTA2 (actin alpha 2, smooth muscle): located in, IEA
- PECAM1 (platelet and endothelial cell adhesion molecule 1): located in, IEA

Further genes annotated to more specific terms (1):
ACTN1
